GO term: cyclic nucleotide metabolic process
Species: Schizosaccharomyces pombe
Database: Gene Ontology annotations
Description: The chemical reactions and pathways involving a cyclic nucleotide, a nucleotide in which the phosphate group is in diester linkage to two positions on the sugar residue.
Identifier: GO:0009187
Synonyms: cyclic nucleotide metabolism
Parent terms: is a nucleotide metabolic process
Child terms with annotated genes: cyclic nucleotide biosynthetic process (1); cyclic nucleotide catabolic process (1); cyclic purine nucleotide metabolic process (2)
Aspect: biological process
Evidence codes: IBA biological aspect of ancestor

Genes annotated directly (1):
- SPOM_SPACUNK4.15 (2',3'-cyclic-nucleotide 3'-phosphodiesterase): involved in, IBA

Further genes annotated to more specific terms (2):
- cgs2 (dual-specifity cAMP/cGMP phosphodiesterase Cgs2)
- cyr1 (adenylate cyclase)
